Disease: Van Esch-O'Driscoll syndrome
Species: Drosophila melanogaster
Database: Alliance of Genome Resources disease annotations
Description: A syndromic X-linked intellectual disability characterized by variable degrees of intellectual disability, moderate to severe short stature, microcephaly, hypogonadism, and variable congenital malformations that has material basis in hemizygous mutation in the POLA1 gene on chromosome Xp22.1-p21.3.
Identifier: DOID:0111840
Synonyms: MENTAL RETARDATION, X-LINKED, SYNDROMIC, VAN ESCH-O'DRISCOLL TYPE; MRXSVEOD; VEODS; X-LINKED INTELLECTUAL DISABILITY, VAN ESCH TYPE
Parent terms: is a syndromic X-linked intellectual disability; is a X-linked recessive disease
Evidence codes: IEA electronic annotation

Associated genes (1):
- PolA1 (DNA polymerase alpha subunit 1): implicated via orthology, IEA based on POLA1 (Hsa)
